lipid transport
Macaca mulatta, Gene Ontology annotations

The directed movement of lipids into, out of or within a cell, or between cells, by means of some agent such as a transporter or pore. Lipids are compounds soluble in an organic solvent but not, or sparingly, in an aqueous solvent.

Identifier: GO:0006869
Parent terms: is a transport; part of lipid localization
Child terms with annotated genes: lipid transport involved in lipid storage (2); bile acid and bile salt transport (23); fatty acid transport (71); phospholipid transport (92); sterol transport (60); lipopolysaccharide transport (2); intracellular lipid transport (39); acylglycerol transport (4); lipid translocation (54); ceramide transport (11); glycolipid transport (6); isoprenoid transport (3); intermembrane lipid transfer (34); lipid export from cell (7); lipid import into cell (11); lipid hydroperoxide transport (2); lipid transport across blood-brain barrier (5)
Aspect: biological process
Evidence codes: IBA biological aspect of ancestor; IEA electronic annotation

Genes annotated directly (1):
- ABCA3 (ATP binding cassette subfamily A member 3): involved in, IEA; IBA

Genes annotated directly: involved in, IEA (32):
A0A1D5QLV4, A0A1D5RA07, A0A5F8AAQ7, ABCD3, ABCG8, APOA1, APOA2, APOA4, APOA5, APOB, APOBR, APOC2, APOD, APOE, APOL2, APOL4, APOL6, APOLD1, CD36, CETP, ESYT1, ESYT2, ESYT3, MTTP, PLEKHA8,
PLTP, SCARB1, SLCO2A1, SPART, SPNS1, STARD3, STARD3NL

Genes annotated directly: involved in, IBA; IEA (5):
- ABCA12 (ATP binding cassette subfamily A member 12)
- ABCA4 (ATP binding cassette subfamily A member 4)
- ABCA8 (ATP binding cassette subfamily A member 8)
- MFSD2B (MFSD2 lysolipid transporter B, sphingolipid)
- SPNS2 (SPNS lysolipid transporter 2, sphingosine-1-phosphate)

Genes annotated directly: involved in, IBA (7):
GM2A, ABCA6, ABCA5, ABCA13, ABCA2, LRP10, ABCA9

Further genes annotated to more specific terms (232):
A0A5F8AF03, ABCA1, ABCA7, ABCB1, ABCB11, ABCB4, ABCC1, ABCC11, ABCC2, ABCC4, ABCD1, ABCD2, ABCD4, ABCG1, ABCG4, ABCG5, ACE, ACSL1, ANO3, ANO4, ANO5, ANO6, ANO7, APOC1, APOH,
APOM, ARF1, ARV1, ATG9A, ATG9B, ATP10A, ATP10B, ATP10D, ATP11A, ATP11B, ATP11C, ATP8A1, ATP8A2, ATP8B1, ATP8B2, ATP8B3, ATP8B4, ATP9A, ATP9B, BDKRB2, BLTP3A, BLTP3B, C2CD2L, CDC50A, CDC50B,
CERT1, CIDEA, CIDEB, CIDEC, CLN3, CPT1B, CPT2, CPTP, CRABP1, CRABP2, DCTN1, DRD2, DRD3, DRD4, F6W7U4, FABP1, FABP12, FABP2, FABP3, FABP4, FABP5, FABP6, FABP7, FABP9, GLTP,
GOT2, GRAMD1A, GRAMD1B, GRAMD1C, INHBA, KCNQ1, LBP, LCAT, LDLR, LDLRAP1, LEP, LIPG, LOC100425888, LOC699486, LOC715778, LOC717517, LYN, LYPLA1, MFSD2A, MSR1, NCOA1, NCOA2, NMUR2, NOS2, NPC1,
NPC1L1, NPC2, OC90, OSBP, OSBPL10, OSBPL11, OSBPL1A, OSBPL2, OSBPL3, OSBPL5, OSBPL6, OSBPL7, OSBPL8, OSBPL9, P2RX7, PCTP, PDZD8, PHETA2, PIP4K2A, PITPNA, PITPNB, PITPNC1, PITPNM1, PITPNM2, PITPNM3,
PLA2G12A, PLA2G12B, PLA2G1B, PLA2G2A, PLA2G2C, PLA2G2D, PLA2G2E, PLA2G2F, PLA2G3, PLA2G4A, PLA2G5, PLEKHA3, PLEKHJ1, PLPPR4, PLSCR1, PLSCR2, PLSCR3, PLSCR4, PLSCR5, PMP2, PNPLA8, PPARD, PRELID1, PRELID2, PRELID3A,
PRELID3B, PROCA1, PSAP, RAB7A, RBP2, RBP4, RELCH, RFT1, RPS6KB1, SAR1B, SCARB2, SCP2, SERAC1, SERINC3, SERINC5, SGPP1, SLC10A1, SLC10A2, SLC10A4, SLC10A5, SLC10A6, SLC22A1, SLC22A2, SLC22A6, SLC22A7,
SLC22A8, SLC25A17, SLC25A20, SLC27A1, SLC27A2, SLC27A3, SLC27A4, SLC27A5, SLC27A6, SLC2A1, SLC44A1, SLC44A2, SLC44A3, SLC44A4, SLC44A5, SLC51A, SLC51B, SLC5A8, SLC66A2, SLCO1A2, SLCO1B3, SLCO1C1, SLCO3A1, SOAT1, SOAT2,
STAR, STARD4, STARD5, STARD7, STRA6, SURF4, TIPE3, TMEM41B, TPCN2, TRIAP1, TRPC5, TSKU, TSPO2, TTPA, UCP2, UCP3, VAPA, VAPB, VAT1, VDAC2, VMP1, VPS13A, VPS13C, VPS13D, VPS51,
VPS52, VPS53, VPS54, WNK4, XKR4, XKR7, XKR8
